# Decreased CD8+ TEMRA T cell proportion

Organism: Homo sapiens
Source: Human Phenotype Ontology gene annotations

An decreased proportion of CD8-positive effector memory RA TEMRA T cells compared to the total number of T cells in the blood. These cells have the phenotype CD45RA-positive, CD45RO-negative, and CCR7-negative.

Genes with this phenotype in their diseases (3):
- PIK3CG (phosphatidylinositol-4,5-bisphosphate 3-kinase catalytic subunit gamma): immunodeficiency 97 with autoinflammation (OMIM:619802, 1/1)
- TCF3 (transcription factor 3): agammaglobulinemia 8b, autosomal recessive (OMIM:619824, 1/1)
- ITPR3 (inositol 1,4,5-trisphosphate receptor type 3): immunodeficiency 133 (OMIM:621254, 1/1)

Identifier: HP:0500266
Synonyms: Decreased proportion effector memory CD8-positive, alpha-beta T cells, terminally differentiated; Decreased proportion of CD8-positive TEMRA T cells
Parent terms: is a Abnormal CD8+ TEMRA T cell proportion; is a Decreased memory CD8+ T cell proportion
